Synaptic term: synaptic vesicle
Species: Homo sapiens
Database: SynGO
GO term: GO:0008021

Annotated genes (18):
- PPFIA2 (PPFI scaffold protein A2): PMID 11931740 (cultneuron, em, antibody)
- VPS33B (VPS33B late endosome and lysosome associated): PMID 17110340 (intacttissue, msms, generic, none)
- PDYN (prodynorphin): PMID 7911809 (intacttissue, em, antibody)
- DMXL2 (Dmx like 2): PMID 11809763 (intacttissue, cultneuron, em, wb, generic, antibody)
- VPS45 (vacuolar protein sorting 45 homolog): PMID 23622064 (intacttissue, generic, none)
- DGKI (diacylglycerol kinase iota): PMID 21119615 (intacttissue, em, antibody)
- SNAP29 (synaptosome associated protein 29): PMID 11707603 (intacttissue, wffluo, wb, generic, antibody)
- SNAPIN (SNAP associated protein): PMID 10195194 (intacttissue, wb, generic, antibody)
- PICK1 (protein interacting with PRKCA 1): PMID 19071197 (intacttissue, em, confocal, antibody)
- VTI1A (vesicle transport through interaction with t-SNAREs 1A): PMID 10908612 (intacttissue, em, confocal, antibody)
- MARCKSL1 (MARCKS like 1): PMID 8557647 (intacttissue, wb, generic, antibody)
- SEC22B (SEC22 homolog B, vesicle trafficking protein): PMID 17110340 (intacttissue, msms, generic, none)
- ATG9A (autophagy related 9A): PMID 23622064 (intacttissue, msms, generic, none)
- SYNGR3 (synaptogyrin 3): PMID 14755516 (intacttissue, cultneuron, generic, wb, generic, antibody)
- EXOC4 (exocyst complex component 4): PMID 17110340 (intacttissue, msms, generic, none)
- STXBP5 (syntaxin binding protein 5): PMID 17110340 (intacttissue, wb, msms, generic, antibody)
- WDR7 (WD repeat domain 7): PMID 12786944 (intacttissue, cultneuron, em, generic, antibody)
- TRIM9 (tripartite motif containing 9): PMID 11524423 (intacttissue, nonneuron, wb, generic, ip, overexpression, antibody)
